# epithelial cell morphogenesis (GO:0003382)

Organism: Drosophila melanogaster
Source: FlyEnrichr library GO Biological Process 2018
Set type: genes annotated to a Gene Ontology biological process

Genes (22):
Abl, alpha-Cat, aPKC, CG41099, colt, crb, cyr, dia, dyl, ena, fog, grh, hop, m, mey, neo, nyo, sgg, tyn, upd1, WASp, zye
